# NONHSAG031725

Organism: Homo sapiens
Source: miEAA, NPInter mature

microRNAs (29):
hsa-miR-130a-3p, hsa-miR-130b-3p, hsa-miR-132-3p, hsa-miR-134-5p, hsa-miR-185-3p, hsa-miR-186-3p, hsa-miR-212-5p, hsa-miR-216a-3p, hsa-miR-218-1-3p, hsa-miR-27b-3p, hsa-miR-301a-3p, hsa-miR-301b-3p, hsa-miR-30b-3p, hsa-miR-30d-3p, hsa-miR-30e-3p, hsa-miR-3184-3p, hsa-miR-342-3p, hsa-miR-3666, hsa-miR-3681-3p, hsa-miR-374c-5p, hsa-miR-423-5p, hsa-miR-4295, hsa-miR-4306, hsa-miR-454-3p, hsa-miR-4644,
hsa-miR-488-3p, hsa-miR-495-3p, hsa-miR-613, hsa-miR-655-3p
